Organism: Homo sapiens
Source: Enrichr library ARCHS4 TFs Coexp
Set type: genes whose expression correlates most with the named gene across public RNA-seq samples
Resource: http://amp.pharm.mssm.edu/archs4

Genes (299):
FUT3, RGCC, MMP12, STOM, PTPRE, TOM1, KCNQ1, CYTL1, SIRPA, ZZEF1, TFEC, OS9, GPA33, CH507-42P11.8, GSDMD, TNFSF13, GNA13, RUNX1, FBRS, TBC1D2, MYO1A, AGPAT2, SRC, AIF1, MUC2,
C1QA, MYD88, MAP3K8, FLI1, RAB37, PARP10, TAGLN2, SERPING1, AKR7A3, ZBTB7B, TRPM2, EML3, MEF2D, SCAMP2, TPP1, PIM3, HLX, HBEGF, ICAM1, TEP1, SYK, POF1B, IRAK3, TSPAN8, ESRRA,
PFKFB3, SLC39A8, SBNO2, IL1RN, MACROH2A1, SLC12A7, MCL1, RAB20, CSF1R, SELENOP, CYP2C18, PLXND1, C2, MGLL, EPS8L2, NBL1, ZC3H12A, UBA7, SLC40A1, CLRN3, TNIP1, CSRNP1, CPT1A, MMP19, FABP1,
C1QB, BTNL3, PSTPIP2, METRNL, STAT6, PLEK, CD68, ZDHHC5, RILP, ACSL5, ACADVL, ANXA11, CDH17, PARP12, GNA15, KLF4, EPCAM, KLF13, NFKB2, CXCL2, ELF1, HCAR2, TICAM1, MAP3K11, RNF130,
TBC1D2B, CXCL8, FUT4, EPS8L3, CCRL2, NRROS, ATP13A3, ATP1A1, TGFBR2, ESYT2, SPSB1, MINK1, TMBIM1, CTSZ, CEBPD, GPR84, NLRP3, PTPRH, PTGS2, OSM, MYO15B, PLEKHM2, RIPK1, TNFRSF1B, SLC15A3,
SERPINB1, ITPKC, PLAUR, SERPINB6, PNPLA6, CLCN7, LGALS4, GRAMD1A, KLF5, CDHR2, EMID1, OLFM4, ERAP1, CHMP4B, VDR, PRR15L, IL13RA1, KCNAB2, TLR2, MGAT4B, NFKB1, MVP, CAPN1, ITLN1, CAT,
NFE2, CTSH, PNRC1, BCL3, FLT3, ARHGEF2, GRINA, ERGIC1, ALDOB, LAD1, PER1, GATA2, LCP2, MUC13, SLC38A10, ZNRF2, MGAT1, VNN1, MAFK, SDF4, NIPAL2, PPARD, PARP4, DNM2, KHNYN,
CREG1, EFHD2, RELA, LMO2, CBFA2T3, CCL15-CCL14, ABCC1, CEBPB, MYO9B, MYO1D, UNC13D, GBP3, CDX2, GUCY2C, CD302, AMPD3, A2M, ADAMDEC1, FURIN, NR1I2, MYO18A, EPAS1, CXCL3, IER3, AHR,
KDM6B, VILL, SLCO2B1, TREM1, GK, EHD1, ENGASE, CHST11, C1QC, CD34, PLCB3, RAB5C, ANPEP, TRIM15, STX11, OGFR, RELB, MISP, HHEX, FLVCR2, NINJ1, NFE2L2, TYMP, CDHR5, P2RX1,
OLR1, IGHA2, GLUL, TRIM25, ST14, GAK, THBD, MAP2K3, GRAMD4, SGK1, TMEM127, MAPK13, DMBT1, CXCL16, STXBP2, MOGAT2, TTC7A, CES2, ALDH2, ATF3, CD93, CPA3, TPT1, RELT, ITPRIP,
RNF19B, MS4A7, LAMP1, PIK3R5, SLC17A9, IRAK2, NFKBIZ, MAPKAPK2, HSD17B11, ADGRE2, EMILIN2, STAT5A, USP12, SOCS3, RRBP1, RPS6KA1, INF2, PPIF, IGHV3-74, TNS3, CTDSP1, HLA-DRB1, SCARF1, FCGRT, GAB2,
BHLHE40, FERMT3, LGALS9, NUCB1, NIPAL4, RAPGEF1, PIK3AP1, MYH14, FCGBP, TGOLN2, GRN, TNFRSF1A, EHBP1L1, SQOR, CLCA1, NAPRT, MAN2B1, GMDS, LAPTM5, AOC1, LIPN, IRF5, IL1B, SERPINB2

Gene list: ETS2 human tf ARCHS4 coexpression
